# ARANIDIPINE

Organism: Homo sapiens
Source: Probes & Drugs

Targets (11):
- ADRA1B (adrenoceptor alpha 1B): agonist
- ADRA2A (adrenoceptor alpha 2A): agonist
- CACNA1H (calcium voltage-gated channel subunit alpha1 H): inhibitor
- CACNA1F (calcium voltage-gated channel subunit alpha1 F): antagonist
- ADRA1D (adrenoceptor alpha 1D): agonist
- CACNA1S (calcium voltage-gated channel subunit alpha1 S): antagonist
- CACNA1C (calcium voltage-gated channel subunit alpha1 C): antagonist
- ADRA2B (adrenoceptor alpha 2B): agonist
- CACNA1D (calcium voltage-gated channel subunit alpha1 D): antagonist
- ADRA1A (adrenoceptor alpha 1A): agonist
- ADRA2C (adrenoceptor alpha 2C): agonist
